Organism: Homo sapiens
Source: miEAA, miRWalk Organs mature

microRNAs (2):
hsa-miR-626, hsa-miR-7-5p

microRNA set: Jejunum
